Organism: Caenorhabditis elegans
Source: WormBase anatomy annotations

Genes expressed here: enriched, WBPaper00061651 (64):
abts-3 agr-1 AH9.6 apt-9 C03C10.5 C24D10.49 ceh-18 ceh-9 dyrb-1 eat-16 eat-5 F20B6.4 F36G3.3 F43C9.2 F46B6.2 flp-2 flp-7 gbb-2 glr-5 gst-9 K07C11.7 kvs-1 lgc-47 lim-4 lim-9
lin-2 lntl-1 lron-5 lron-6 lron-9 lst-4 msa-1 nlp-50 nlp-64 nlp-9 nssp-15 nssp-23 nssp-77 oig-5 pdf-1 R01H2.7 R13H4.5 rig-5 sox-3 srlf-7 sto-2 sup-1 T26C5.2 T27A10.2 tsp-7
twk-43 twk-48 ugt-50 unc-42 unc-54 unc-8 unc-82 ver-3 W07A12.4 Y17D7B.7 Y51F10.4 Y53F4B.51 Y67H2A.9 zyx-1

Further genes annotated to more specific terms (185):
M03E7.1, cpin-1, knl-1, sup-9, sod-4, nssp-11, unc-3, dnj-4, gap-1, hsp-70, F08G5.3, gpa-11, ndc-80, chst-1, try-4, R12B2.8, rbf-1, sng-1, arrd-6, ceh-58, F08G5.19, rhgf-1, F09B9.5, pll-1, glc-2,
cah-5, F59A7.14, fbxa-125, ZK1055.2, lad-2, W05F2.8, tkr-3, ceh-88, tmc-1, sol-1, rig-6, neto-1, srsy-2, ceh-82, irk-3, srt-49, K07D4.4, W05E10.2, ZC487.2, ceh-48, ceh-24, ace-3, gar-1, F46C5.2, mec-9,
rpy-1, srx-113, glb-11, hch-1, nlp-49, H04M03.12, flp-12, snt-7, glb-20, efn-2, zag-1, efn-4, pgp-8, unc-49, ceh-44, F49E10.4, ceh-89, marc-5, srx-3, ZK1067.4, F46C8.3, hot-8, sol-2, nssp-40, asic-1,
F53F8.6, T01C1.4, twk-29, unc-75, C38C3.6, ceh-30, ceh-38, cpna-5, T01B10.5, npr-1, zfh-2, flp-19, K01A6.6, T12D8.9, nssp-33, twk-49, ceh-100, nhr-158, tsp-20, lron-14, Y57G11B.4, F16C3.1, srab-7, Y39A3B.1, ZK265.7,
mom-5, syg-1, exp-2, sru-26, somi-1, acr-15, H39E23.2, F59B8.1, twk-13, ZC487.1, mtcl-1, lron-15, cest-19, glb-4, unc-130, gopc-1, acc-4, C33H5.16, Y41E3.465, twk-35, dop-4, srdf-2.2, stg-1, ceh-74, nrx-1,
C26G2.2, vab-19, Y53F4B.12, nssp-58, Y22D7AR.12, kvs-2, acr-2, acc-2, C48E7.6, H43I07.4, Y73B6BL.270, frpr-11, maf-1, ser-4, pde-1, sre-4, unc-17, Y52B11A.4, C15C8.4, ceh-39, ZK1307.7, srh-15, R13H4.6, ZC155.2, gar-2,
nssp-52, lgc-52, him-6, del-1, ZC178.2, lgc-42, Y73E7A.3, Y18H1A.18, C50H11.13, igcm-4, gcy-2, vab-3, trp-2, tag-68, mgl-2, ceh-41, T15B12.1, K02A2.5, mec-1, F19C6.3, cfz-2, glb-7, unc-77, iglr-1, M02E1.4,
gcy-34, Y47A7.2, lin-41, glr-4, grk-2, ceh-21, acc-1, egl-36, ZK353.10, frpr-18

Structure: SAA
Neuron class of four interneurons that send processes anteriorly up the sub-lateral cords in the head.
Identifier: WBbt:0005397
Parent terms: is a interneuron; is a cholinergic neuron; is a nerve ring neuron
Child terms with annotated genes: SAAVR (46); SAAVL (228); SAADR (46); SAADL (228)
